Elevated expression in Ovarian stromal cells (cell type)
Homo sapiens, Human Protein Atlas

Genes (238):
- AASS: (cell type enhanced, 272.8 nCPM)
- ABCA6: (cell type enhanced, 216.5 nCPM)
- ACSM3: (cell type enhanced, 976.6 nCPM)
- ADAMTS1: (cell type enhanced, 216.7 nCPM)
- ADAMTS16: (cell type enhanced, 105.7 nCPM)
- ADAMTS4: (cell type enhanced, 85.8 nCPM)
- ADAMTS5 (ADAM metallopeptidase with thrombospondin type 1 motif 5): (cell type enhanced, 62.6 nCPM)
- ADISSP: (cell type enhanced, 128.5 nCPM)
- AEBP1: (cell type enhanced, 149.9 nCPM)
- AKAP12: (cell type enhanced, 912.6 nCPM)
- ALDH7A1: (cell type enhanced, 327.3 nCPM)
- ALKAL2: (cell type enhanced, 51.5 nCPM)
- AMHR2: (cell type enhanced, 26.9 nCPM)
- ANGPTL1: (cell type enhanced, 188.5 nCPM)
- ANGPTL5: (cell type enhanced, 68.7 nCPM)
- ARMCX1: (cell type enhanced, 68.3 nCPM)
- ARX (aristaless related homeobox): (cell type enhanced, 84.6 nCPM)
- ASIP: (cell type enhanced, 138.5 nCPM)
- BNC2: (cell type enhanced, 1039.3 nCPM)
- BST2: (cell type enhanced, 1148.5 nCPM)
- C1QTNF7: (cell type enhanced, 41.8 nCPM)
- C1S: (cell type enhanced, 427.5 nCPM)
- C7: (cell type enhanced, 355.1 nCPM)
- CACNB3: (cell type enhanced, 29.3 nCPM)
- CALD1: (cell type enhanced, 1689.0 nCPM)
- CALHM2: (cell type enhanced, 36.8 nCPM)
- CAMK1G: (cell type enhanced, 12.6 nCPM)
- CASP12: (cell type enhanced, 4.8 nCPM)
- CCBE1: (cell type enhanced, 322.3 nCPM)
- CCDC194: (cell type enhanced, 23.6 nCPM)
- CCDC8: (cell type enhanced, 34.8 nCPM)
- CCL26: (cell type enhanced, 25.9 nCPM)
- CCN4: (cell type enhanced, 11.3 nCPM)
- CCN5: (cell type enhanced, 169.2 nCPM)
- CD22: (cell type enhanced, 77.5 nCPM)
- CDH11: (cell type enhanced, 250.4 nCPM)
- CFH: (cell type enhanced, 74.8 nCPM)
- CHST7: (cell type enhanced, 57.5 nCPM)
- CLDN11: (cell type enhanced, 1.8 nCPM)
- CLMP: (cell type enhanced, 105.4 nCPM)
- CLSTN2: (cell type enhanced, 496.8 nCPM)
- COL12A1: (cell type enhanced, 139.6 nCPM)
- COL16A1: (cell type enhanced, 82.7 nCPM)
- COL1A1: (cell type enhanced, 434.5 nCPM)
- COL1A2: (cell type enhanced, 512.1 nCPM)
- COL6A1: (cell type enhanced, 256.4 nCPM)
- COL6A2: (group enriched, 425.3 nCPM)
- COL6A3: (cell type enhanced, 233.3 nCPM)
- CPZ: (cell type enhanced, 1.9 nCPM)
- CRIPTO: (cell type enhanced, 5.6 nCPM)
- CRYGD: (cell type enhanced, 10.9 nCPM)
- CSDC2: (cell type enhanced, 148.4 nCPM)
- CTH: (cell type enhanced, 80.7 nCPM)
- CTSF: (cell type enhanced, 145.6 nCPM)
- DACT1: (cell type enhanced, 4.1 nCPM)
- DCHS1: (cell type enhanced, 11.0 nCPM)
- DCN: (cell type enhanced, 2189.7 nCPM)
- DEPP1 (DEPP autophagy regulator 1): (cell type enhanced, 242.2 nCPM)
- DIRAS3: (cell type enhanced, 84.2 nCPM)
- DPYSL3: (cell type enhanced, 260.3 nCPM)
- ECEL1: (cell type enhanced, 9.0 nCPM)
- ECM2: (cell type enhanced, 91.8 nCPM)
- EDNRA (endothelin receptor type A): (cell type enhanced, 112.2 nCPM)
- EFEMP2 (EGF-like fibulin extracellular matrix protein 2): (cell type enhanced, 95.4 nCPM)
- EGR1: (cell type enhanced, 1277.4 nCPM)
- EMILIN1: (cell type enhanced, 78.3 nCPM)
- ENSG00000285880: (cell type enhanced, 3.1 nCPM)
- EPHX1: (cell type enhanced, 344.8 nCPM)
- EXOC3L1: (cell type enhanced, 20.6 nCPM)
- FGF10: (cell type enhanced, 32.0 nCPM)
- FGF22: (cell type enhanced, 8.4 nCPM)
- FGF7: (cell type enhanced, 64.6 nCPM)
- FHL2: (cell type enhanced, 1038.6 nCPM)
- FIBIN: (cell type enhanced, 33.2 nCPM)
- FKBP10 (FKBP prolyl isomerase 10): (cell type enhanced, 62.0 nCPM)
- FKBP7 (FKBP prolyl isomerase 7): (cell type enhanced, 88.3 nCPM)
- FLT3LG: (cell type enhanced, 7.2 nCPM)
- FMOD: (cell type enhanced, 50.4 nCPM)
- FOS: (cell type enhanced, 5794.0 nCPM)
- FOXL2: (cell type enhanced, 43.1 nCPM)
- FOXL2NB: (cell type enhanced, 17.5 nCPM)
- FRMPD3: (cell type enhanced, 17.9 nCPM)
- GATA4: (cell type enhanced, 24.2 nCPM)
- GATA6: (cell type enhanced, 151.3 nCPM)
- GLI2: (cell type enhanced, 70.4 nCPM)
- GLT8D2: (cell type enhanced, 93.6 nCPM)
- GNG4: (cell type enhanced, 51.1 nCPM)
- GREB1: (cell type enhanced, 709.0 nCPM)
- GSTM5: (cell type enhanced, 144.0 nCPM)
- H3-7: (cell type enhanced, 2.1 nCPM)
- HAND2: (cell type enhanced, 93.4 nCPM)
- HIC1: (cell type enhanced, 21.5 nCPM)
- HS3ST1: (cell type enhanced, 244.8 nCPM)
- HS3ST3A1: (cell type enhanced, 70.0 nCPM)
- HS6ST2: (cell type enhanced, 113.0 nCPM)
- HSD17B14: (cell type enhanced, 70.7 nCPM)
- HSPA12B: (cell type enhanced, 7.5 nCPM)
- HSPB6: (cell type enhanced, 106.8 nCPM)
- HTR1E: (cell type enhanced, 22.6 nCPM)
- HTRA3: (cell type enhanced, 38.9 nCPM)
- IFI44L: (cell type enhanced, 47.0 nCPM)
- IFITM1: (cell type enhanced, 173.1 nCPM)
- IGFBP4: (cell type enhanced, 343.1 nCPM)
- IGFBP5: (cell type enhanced, 2470.0 nCPM)
- ING2: (cell type enhanced, 146.0 nCPM)
- INHA: (cell type enhanced, 67.9 nCPM)
- ITM2A: (cell type enhanced, 200.7 nCPM)
- JUN: (cell type enhanced, 4609.4 nCPM)
- JUNB: (cell type enhanced, 5401.2 nCPM)
- KANK2: (cell type enhanced, 135.5 nCPM)
- KLHDC8A: (cell type enhanced, 199.7 nCPM)
- KLHL4: (cell type enhanced, 58.6 nCPM)
- LAG3: (cell type enhanced, 27.9 nCPM)
- LAMP5: (cell type enhanced, 65.0 nCPM)
- LGALS1: (cell type enhanced, 2597.2 nCPM)
- LORICRIN: (cell type enhanced, 4.0 nCPM)
- LOXL2 (lysyl oxidase like 2): (cell type enhanced, 99.1 nCPM)
- LPAR4: (cell type enhanced, 6.2 nCPM)
- LRRC17: (cell type enhanced, 181.9 nCPM)
- LRRN4CL: (cell type enhanced, 18.3 nCPM)
- LTBP4: (cell type enhanced, 322.8 nCPM)
- MAGED2: (cell type enhanced, 337.6 nCPM)
- MAOB: (cell type enhanced, 241.8 nCPM)
- MAP1LC3C: (cell type enhanced, 1.4 nCPM)
- MARCKSL1: (cell type enhanced, 606.1 nCPM)
- MCHR1: (cell type enhanced, 6.7 nCPM)
- MDK: (cell type enhanced, 922.9 nCPM)
- MFAP4: (cell type enhanced, 136.1 nCPM)
- MMP19: (cell type enhanced, 130.6 nCPM)
- MMP2 (matrix metallopeptidase 2): (cell type enhanced, 126.9 nCPM)
- MMP23B: (cell type enhanced, 9.5 nCPM)
- MRGPRF: (cell type enhanced, 29.0 nCPM)
- MXRA8: (cell type enhanced, 111.1 nCPM)
- NBL1: (cell type enhanced, 497.1 nCPM)
- NDP: (cell type enhanced, 49.1 nCPM)
- NGF: (cell type enhanced, 38.0 nCPM)
- NID2: (cell type enhanced, 33.6 nCPM)
- NLGN4X (neuroligin 4 X-linked): (cell type enhanced, 176.4 nCPM)
- NOP53 (NOP53 ribosome biogenesis factor): (cell type enhanced, 962.8 nCPM)
- NR2F2: (cell type enhanced, 313.7 nCPM)
- NR4A1: (cell type enhanced, 1172.8 nCPM)
- NR4A2: (cell type enhanced, 469.3 nCPM)
- NR5A1: (cell type enhanced, 19.1 nCPM)
- NRK: (cell type enhanced, 88.1 nCPM)
- NTF3 (neurotrophin 3): (cell type enhanced, 33.8 nCPM)
- NUDT10: (cell type enhanced, 21.4 nCPM)
- NUDT11: (cell type enhanced, 19.2 nCPM)
- OGN (osteoglycin): (cell type enhanced, 195.7 nCPM)
- OLFML1: (cell type enhanced, 27.1 nCPM)
- OLFML3: (cell type enhanced, 171.2 nCPM)
- OMD (osteomodulin): (cell type enhanced, 79.9 nCPM)
- OSR2: (cell type enhanced, 248.0 nCPM)
- PABPC5: (cell type enhanced, 8.7 nCPM)
- PDE1B: (cell type enhanced, 18.1 nCPM)
- PDGFRA: (group enriched, 108.6 nCPM)
- PDGFRL: (cell type enhanced, 54.2 nCPM)
- PDPN: (cell type enhanced, 93.2 nCPM)
- PEG3: (cell type enhanced, 5.5 nCPM)
- PINLYP: (cell type enhanced, 27.4 nCPM)
- PLA2G5: (cell type enhanced, 210.1 nCPM)
- PLCXD3: (cell type enhanced, 302.8 nCPM)
- PLEKHA4: (cell type enhanced, 65.7 nCPM)
- PMF1-BGLAP: (cell type enhanced, 6.9 nCPM)
- PODN: (cell type enhanced, 81.6 nCPM)
- PPP1R14A: (cell type enhanced, 325.2 nCPM)
- PRDM6: (cell type enhanced, 32.7 nCPM)
- PRELP: (cell type enhanced, 162.4 nCPM)
- PRMT9: (cell type enhanced, 260.7 nCPM)
- PROK1: (cell type enhanced, 82.0 nCPM)
- PTGIS: (cell type enhanced, 60.1 nCPM)
- PWWP3B: (cell type enhanced, 292.4 nCPM)
- RAB34 (RAB34, member RAS oncogene family): (cell type enhanced, 126.9 nCPM)
- RAB3A: (cell type enhanced, 48.3 nCPM)
- RARRES2: (cell type enhanced, 640.9 nCPM)
- RBP1: (cell type enhanced, 2163.7 nCPM)
- RCN3: (cell type enhanced, 44.5 nCPM)
- RNF122: (cell type enhanced, 114.0 nCPM)
- ROBO3: (cell type enhanced, 28.6 nCPM)
- RPL13A: (cell type enhanced, 12102.5 nCPM)
- RPL23A: (cell type enhanced, 5999.1 nCPM)
- RPL31: (cell type enhanced, 6950.0 nCPM)
- RPL34: (cell type enhanced, 11718.2 nCPM)
- RPL35A: (cell type enhanced, 6974.1 nCPM)
- RPL38: (cell type enhanced, 4639.9 nCPM)
- RPL7: (cell type enhanced, 5905.7 nCPM)
- RPP25: (cell type enhanced, 43.8 nCPM)
- RPS15A: (cell type enhanced, 7561.0 nCPM)
- RPS20: (cell type enhanced, 4958.2 nCPM)
- RPS25 (ribosomal protein S25): (cell type enhanced, 3254.4 nCPM)
- RPS27: (cell type enhanced, 12431.3 nCPM)
- RPS8 (ribosomal protein S8): (cell type enhanced, 11343.3 nCPM)
- SCUBE1 (signal peptide, CUB domain and EGF like domain containing 1): (cell type enhanced, 34.7 nCPM)
- SERPINE1: (cell type enhanced, 1151.2 nCPM)
- SERPINE2 (serpin family E member 2): (cell type enhanced, 446.4 nCPM)
- SERPING1 (serpin family G member 1): (cell type enhanced, 466.2 nCPM)
- SERPINH1: (cell type enhanced, 200.0 nCPM)
- SFRP4: (cell type enhanced, 152.4 nCPM)
- SFXN2: (cell type enhanced, 49.3 nCPM)
- SIGLEC16: (cell type enhanced, 15.3 nCPM)
- SNAI2: (cell type enhanced, 47.9 nCPM)
- ST13: (cell type enhanced, 975.4 nCPM)
- STAR: (group enriched, 606.9 nCPM)
- SULT1C4 (sulfotransferase family 1C member 4): (cell type enhanced, 48.1 nCPM)
- SYTL4: (cell type enhanced, 209.8 nCPM)
- TCEAL1: (cell type enhanced, 245.9 nCPM)
- TCEAL2 (transcription elongation factor A like 2): (cell type enhanced, 106.1 nCPM)
- TCEAL3: (cell type enhanced, 260.7 nCPM)
- TCEAL4: (cell type enhanced, 1413.1 nCPM)
- TCEAL7: (cell type enhanced, 64.5 nCPM)
- TCEAL9: (cell type enhanced, 554.6 nCPM)
- TCF21: (cell type enhanced, 241.4 nCPM)
- TCF23: (cell type enhanced, 12.2 nCPM)
- TGFB1I1: (cell type enhanced, 111.6 nCPM)
- TIMP1 (TIMP metallopeptidase inhibitor 1): (cell type enhanced, 1253.0 nCPM)
- TMEM100: (cell type enhanced, 25.5 nCPM)
- TMEM200B: (cell type enhanced, 9.3 nCPM)
- TMSB10: (cell type enhanced, 8309.8 nCPM)
- TMSB15A: (cell type enhanced, 14.1 nCPM)
- TNFRSF10D: (cell type enhanced, 115.3 nCPM)
- TNMD: (cell type enhanced, 11.0 nCPM)
- TRABD2A: (cell type enhanced, 110.3 nCPM)
- TSHZ2: (cell type enhanced, 1156.5 nCPM)
- TSHZ3: (cell type enhanced, 136.2 nCPM)
- TSPYL2: (cell type enhanced, 345.6 nCPM)
- UBXN8: (cell type enhanced, 152.4 nCPM)
- VIM (vimentin): (cell type enhanced, 4974.3 nCPM)
- VSTM4: (cell type enhanced, 68.7 nCPM)
- VWC2: (cell type enhanced, 134.0 nCPM)
- WFIKKN2: (cell type enhanced, 22.0 nCPM)
- WIPF3: (cell type enhanced, 121.3 nCPM)
- WT1: (cell type enhanced, 82.9 nCPM)
- XAF1: (cell type enhanced, 128.2 nCPM)
- YPEL4: (cell type enhanced, 18.3 nCPM)
- ZFP36 (ZFP36 zinc finger CCCH-type): (cell type enhanced, 2956.5 nCPM)
- ZNF331 (zinc finger protein 331): (cell type enhanced, 672.2 nCPM)
- ZNF442: (cell type enhanced, 16.3 nCPM)
- ZNF556: (cell type enhanced, 15.5 nCPM)
- ZNF98: (cell type enhanced, 86.4 nCPM)
